# Neural tube defect, folate-sensitive

Organism: Homo sapiens
Source: DisGeNET, all sources
Class: Disease or Syndrome

Score 0.3 or more (4):
MTHFD1 MTHFR MTR MTRR

Score 0.1 to 0.3 (4):
LRP6, PAX3, MTHFD1L, VANGL2

UMLS: C1866558
